GO term: dolichyl-phosphate-mannose-protein mannosyltransferase activity
Species: Bos taurus
Database: Gene Ontology annotations
Description: Catalysis of the reaction: dolichyl phosphate D-mannose + protein = dolichyl phosphate + O-D-mannosylprotein.
Identifier: GO:0004169
Synonyms: dolichyl-phosphate-mannose-protein O-mannosyltransferase activity; protein O-mannosyltransferase activity
Parent terms: is a mannosyltransferase activity; is a catalytic activity, acting on a protein
Aspect: molecular function
Evidence codes: IBA biological aspect of ancestor; IEA electronic annotation

Genes annotated directly (2):
- POMT1 (protein O-mannosyltransferase 1): contributes to, IEA | enables, IEA
- POMT2 (protein O-mannosyltransferase 2): enables, IEA; IBA

Genes annotated directly: enables, IEA (5):
TMEM260, TMTC1, TMTC2, TMTC3, TMTC4
